Organism: Homo sapiens
Source: Harmonizome dataset JASPAR Predicted Human Transcription Factor Targets 2025
Set type: transcription factor
Association: target gene-transcription factor associations predicted using known transcription factor binding site motifs
Measurement: association by computational motif search

Genes (2366):
H4C15 AKAP17A H3C7 GYPE DDI2 COPS2 OR8U1 CCDC172 DNAI7 GMNC FPR1 OR6F1 DEFB114 TAAR8 OR2L5 ENTHD1 OR10K2 AMTN FGF12 OR4F17 OR8H2 OR10AG1 LRRN3 KDM4F PDK4
ETFRF1 RFPL4AL1 RFPL4A GOLGA8T VPS72 TRPM8 TMPRSS11D OR2L2 DMAC1 TUSC3 EPYC GLB1L3 PRR23D2 XIRP2 DSCAM CHMP7 POLR3B LURAP1L ANGPTL1 IDO2 C8A RNASE9 CLRN3 PNKD FCER1A
LRRC70 OR4Q2 OR6C3 ANKFN1 P2RY12 VSIG2 GEMIN2 ITFG1 OR2T11 PP2D1 KLB CACNG8 GOLGA8H GOLGA8J MEF2C CPA5 GABRA1 CYLC2 SLCO1B3 NIPSNAP3A RRAGB SLC25A46 DEFB112 FABP2 PFDN4
OR5V1 GIMD1 SLCO1B1 IL9 OR2L3 GYPB IBSP PCDHB14 CPAMD8 DOT1L GOLGA8B LIPI OR8H1 TRPA1 OR4M2B CRNKL1 OR4N5 SPATA9 SLC38A1 PCNX4 CD200R1L NOX4 GULP1 ITGA10 GOLGA8N
CST8 API5 PCDHGA7 XPOT TSPAN19 LRRIQ1 KLHL41 ASB11 DCAF8L2 BUB1B-PAK6 CDC73 MUC15 HECA DTHD1 PCDHGA10 FABP9 CYP7A1 OR51A7 HTN3 OR4K1 FAABTP SPRY1 CLDN12 APOH OR4L1
OR2G6 OR4D10 CTR9 MSR1 PTRH2 SPTA1 OR4K17 CLRN1 FAR1 CYLC1 H2BC4 LIX1 CSN1S1 MRPL48 GCM1 OR8H3 TRIM22 OR10K1 KCNJ2 KLRC1 ICE1 LECT2 OR5T2 ZSCAN9 LRRK2
OR4P4 COL28A1 CUBN GPR52 WDR17 BCAP29 RPA3 CATSPERB GRPR NGLY1 ERICH2 PPFIBP1 DEFB130A OR8I2 OMD GJA9 PIK3C2G ARL14EPL MFN1 SH3YL1 LRRC9 SNX24 IL20RB LRRC69 HTR2B
HTR3E FCRLB ZFAND2B CPHXL2 AKR1C1 TRIP4 PCLAF OR5L2 PTPRQ OR4K2 UBN2 ABCB1 OR4C6 OR5L1 CXXC4 ALG10B RGS1 BEST3 ZNF536 OR14J1 OR5D13 MAPRE2 NPVF CREB5 CCZ1B
TCERG1 FOLR2 ALG13 PLA2G4A ENAM TRAPPC3L MRPS35 SELENOI POLM KRT222 TBL1X TMEM106A NOX3 KLF7 MRNIP RGS18 TAX1BP1 TPBG ZNF519 EVI2B MBNL1 ASB14 GPRC6A OR4A47 ZFP2
H2AC11 FER ZC3HAV1 SLC25A21 RAD52 ZRANB1 CSTL1 PITRM1 GRID2 BORCS7 SNTG1 PCDHA6 SCO1 LEKR1 TTC39C OR8J3 FMO3 HSFY2 OR2L13 OR6C65 IFI27L2 ZNF280A SLC19A3 POMP IMPG1
OR4K14 MGAM2 EIF4EBP2 ASDURF FAM47E-STBD1 SCN3A CD200R1 CFHR4 GPR141 PDE8B SSU72L6 MARCKS PMEL EFCAB11 TDP1 KLF5 SPINT4 SLF1 LRRC37A2 SLC16A9 OR4F15 GSTA5 GABRG2 STRADB BMPER
KLRF1 CALD1 PELI2 OR4C16 CST9L UBE2E3 COL4A6 COL4A5 TAS2R10 EMB RBM14-RBM4 PLAAT3 OR1B1 MYH4 SULT1C3 IFT56 ANKEF1 CD40LG CARD18 CRYBG1 ARL13A ADGRL2 SMIM19 TRIM51G SAMD9L
PPP1R2C DAOA DEFB130B HAPLN1 RPL21 ADAM20 AKR1E2 KLRC4-KLRK1 LYZL1 CLEC1B EBLN2 GLYAT SLC22A1 SCHIP1 GNG11 HEPH HOXC4 ABCA6 OR51E2 OR51C1 SLC34A2 TSPAN6 AOX1 OR10G3 FTCDNL1
HAO2 KCTD11 MARVELD2 FAM240A RIPOR1 FANCC SLC5A12 NDEL1 SMARCAD1 IFNAR1 MIPEP C6orf89 SPRYD4 ETNK1 TRIM49C CABLES1 CD101 SLC13A1 MTG1 OR51L1 GFRA1 TTC36 EVA1A CLEC7A FBXW10
PCDHGB3 MACC1 SERF1A SERF1B RBM33-DT PKN2 TAAR9 GPA33 FAM229B PCDHA10 ATF7 KDSR-DT SYT1 INPP1 STARD3NL ZSCAN30 GRAMD2B ZBTB8A CRYAB RNASEL SMR3A PRR27 SNRPN MTFP1 MYPN
PPIG ZNF620 ZNF619 JHY COLEC10 STAM CPNE2 TRIM49B STAP1 NCAM1 IL15 OLR1 SMCO3 OCIAD1 B4GALT3 ZNF554 ATF6 FOXC2 SHROOM3 VN1R5 TMEM139 COL14A1 POLR1A COBLL1 PCDHB6
TRPS1 SNX12 CNTNAP2 OR1C1 ZIM3 ERCC1 NDUFA8 GYS2 NKAPD1 RRH GALNT1 ZDHHC23 RFC3 PRR20E IFNA16 IFNA14 OPN3 OR8K1 OLFML3 TMEM202 HLA-B ALMS1 FYCO1 LYPD6 BOLL
IL17F CHD1L PCDHGA5 IL31RA DHRS2 OR2D3 SLC18A1 CCR2 CD163 FNDC7 OR4C11 ACMSD TMPRSS15 KRT20 BMX REXO2 BMP4 ERC1 SPARCL1 ABCA10 OR4Q3 ZMPSTE24 CR2 DYNC2LI1 NEUROD6
GALNTL6 NR2F2 RBM44 HIGD2B DEFA5 SLC9B2 LCE2D LGALS8 N4BP1 BBS4 OR6C74 RNF7 RIMBP2 MECP2 MRS2 NME7 BLZF1 CYTIP TSHB DLC1 BRIX1 IQCJ ZNF664 GPHRA GLCE
RMND1 DCPH1 CLEC2D MIA3 WDR49 FKBP7 APOBEC1 NAALAD2 TRIM51 STIM1 GNE PTHLH CDKL4 MPZL3 KLHL4 PCDHA4 IFT88 OR4S2 LOC101928965 SERTAD4 OR2G3 METTL2B THSD1 DYRK1A PCDHA3
MSRB3 IFI44L CPB2 TNFRSF11B POSTN NDNF SYK DPP10 ANO5 BTNL2 SLC25A38 BCO2 S1PR1 OR9K2 ZBBX PLS3 CPHXL LYRM7 SLC14A2 GSTO1 OR4K15 CTSA TNIP3 AFF3 B3GNT4
CLVS2 SUGCT ADH7 NUBPL NEUROD4 GPR85 RBMS3 SMC5 OR4C46 GLCCI1 ENPP4 HTN1 KRTAP20-3 TMEM225 DLX1 MON1B ITGBL1 GPR22 OR2K2 MYCT1 GUCY1A1 TICRR BUB1 COPS7A TAF5
RHAG HMGCR NDUFS4 GKN1 TAS2R39 KLRC2 SEMA3C PEX7 MAB21L2 FAM153A VIM OR56B2 RB1CC1 DMRTB1 FBXO38 ARTN AASDHPPT CD86 INPP4A CMKLR2 PRRG4 OR5T1 OTUD6B ENPEP GCG
MYL1 FMN2 LYRM9 TMEM17 FPGT-TNNI3K MOG TNFAIP6 NYAP2 OR6C6 MRRF ACSS3 ZPBP BCHE OR5P3 SGCD GMNN VHL SERPINA9 PCDHB7 CCDC180 RNF146 RHOBTB3 NREP KRTAP19-4 TECTA
NFIA CFAP161 TMPRSS11F RHNO1 PCDHGB7 OR11H7 MIURF ABCA9 ZFHX4 ANGPTL3 EPGN PCDHB11 YOD1 OR11H6 PLEKHB2 F13B CFI NTS OR2A2 TSLIG3B HEATR3 OR8G1 CLEC17A SCYL2 L3MBTL1
NANS TRIM13 SLC15A5 OR7A5 OR7C1 OCLN DEFB107B RRM2 MMP10 ABCC9 MPV17L PDE7B EDA OR5T3 OPN5 OR6Y1 DHRS9 PLSCR5 HGD FIBIN HSF2 DGKB ZEB2 HTR3B PROC
SULT1E1 CASP1 GRIA1 PM20D2 SNX2 PMF1-BGLAP RYR1 ACAD10 KLHDC2 PBRM1 PAPOLG NEU3 CAPN7 ATP6V0A1 CR1 PGAP4 MC2R PLN TECRL MNT TMPRSS11A PARVB IL26 KRTAP21-2 PRRX1
NDUFAF5 HSPA2 MRGPRX3 BMP10 OR2T12 SUCLG1 ZNF124 APOOL SAP30BP RECQL5 FAM204A SLC38A9 OR5AL1 PRKG2 PALLD TPX2 ARHGEF10L PCDHB12 THADA ASMT PCDHGB6 TRPC1 NFATC4 PMEPA1 PCDHA5
MS4A1 SRI CENPF OR10A7 OR5H1 PXYLP1 AGR3 PPP1R10 OSTN FLG2 PABPC5 CD84 KIF2B APBB1IP TBR1 ASB4 TRIM24 OR4C45 GPHN OR6C2 OR9I1 GPR65 OR4B1 TAF7 DEFB121
POU1F1 SLC24A4 PM20D1 UQCC3 B3GLCT PHOX2B MUC7 PIH1D2 RNASE3 ARMC2 USP43 TMLHE SHLD2 LSM6 SNX7 OR52E1 IFNA17 NME9 ANO3 EPHX4 CTSS ANKRD30B GARIN1B SSU72L5 OR8B3
ELK4 POLR1B ANKUB1 FIGN CUTC CGGBP1 EEF1B2 AARS2 FGB PSKH1 NPIPB5 ATMIN TMEM212 IFNB1 TTC17 CDC5L KRTAP19-6 FRS2 LOC105378220 NF1 TNK1 IFNA7 RTCB ATP6V1G3 ATP23
OR2M3 POLR3F VAPB NMUR2 PTCD3 TEX15 KRTAP21-3 ROPN1L OR2M2 SERINC1 DNAJB13 RAP1B RBMX CYLD CRYGS IMMP1L NFAT5 TM4SF4 LRIF1 LARP1B OR10G7 OR4C13 SUMO4 ZNF681 CHGA
H2BC11 TMC5 GTPBP8 TRPC5OS IVD NABP1 TYRO3 CNDP2 OTUD3 ESD KRTAP19-3 ZNF670 OR10G9 BRMS1L FANCD2 PCDHB16 MGAT4C UNCX FGL1 SLC9A4 SMTN FRMPD4 SDC2 FIG4 OR4N4C
SGK3 JCHAIN TFEC CSRP3 STXBP3 CCDC152 CLDN14 OR13G1 PBX1 YY2 SPMIP7 PCDHGA3 SFTA2 OR5D18 IRAK3 COMMD3 MYH8 ABCB5 UQCRHL HEY2 GOLGA1 OR52A1 DMAP1 GFRAL FAM240B
UBTFL1 CRIPT ZNF491 RAP1A RXRG BRPF3 LEMD3 F5 BPNT1 TAAR1 DDX60 DUSP22 ODAM MMP7 USP34 IRF1 KRTAP7-1 TIA1 SPMIP11 SAMSN1 PCDHA12 OR10Z1 STBD1 CPM PIAS1
KRTAP4-5 TRIM14 PLCB1 RAB37 TTC23L TMEM106B GLMN DEFB105B CD163L1 CRLF2 FAH ARHGAP9 CRYBA1 VWA3B NPFFR2 CYP2C18 KIRREL3 LIFR BRIP1 TPD52L1 MS4A7 CD3E MS4A14 XCL1 OR2AG1
RBM11 MEI4 ART4 PARP15 MAST3 LRRC2 SF3B3 PCDHB10 NAA35 COG4 TMPRSS4 IFNG F8 CCDC54 GLRA2 CFHR3 GLRX2 KRTAP3-3 PMFBP1 FAM24A CPA2 SEMA3A PCDHB4 DCN UBAP1L
TAS2R7 OR4F6 IMPG2 CEP135 ADCYAP1 PCDHB3 DMRTA1 SCRN3 CIRSR ASB15 HMGCLL1 LRRC19 OVCH2 LY6G6F CACNA1C HOXA2 KRTAP19-5 CRISP3 NBDY MLIP POP5 ZNF862 ZNG1F TRMO KIAA0825
PGAP1 DTX2 ZNF546 PCDHGA11 FETUB RAB19 PRAMEF7 UGT2B10 KLHL8 IL36RN DKK2 NNT GTF2E1 CNGA3 PCCB DNAJC21 FMO4 DUSP28 OR6C4 ANTXRL OR4K13 VWA8 SLC19A1 ERI1 SMIM17
PCDHA11 OR1L4 ST18 ARHGEF33 ZNF830 EXOSC3 DSG1 ZNF705G PCDHGA9 ZNF892 WDR76 MFAP1 METTL2A MALRD1 CRISP2 C2CD4A SAMD15 GKN2 OOSP2 CYTH1 NCOA7 FCRL4 GNG5 KRTAP13-2 TBC1D8B
RBAK-RBAKDN EID2B FGF7 OR52A5 LAMA2 SEPTIN2 UQCRH DLGAP5 EXD2 IGIP NUP214 EFCAB5 ZP4 FZD6 EXOC4 ASCC2 CD274 GUCA1C COL10A1 PPP1R42 FLAD1 CFAP206 OR14L1 H3-3A MAB21L1
APBA2 LAMP5 LUM LIPH KLRC4 HEMK2 SUPT20HL1 TGFBR1 CXCL9 FAM3C KLRC3 OR2T3 WWP1 OTUB2 GREM1 PIBF1 GSTM5 IFNA8 TNFRSF19 UGT2A3 SSBP1 KIF5A TNPO1 LAMA4 SLC40A1
ARPP21 CSTA ST6GALNAC5 PLA2G5 ZNF766 KRTAP5-2 OIT3 PCDHB9 KDM3A L3MBTL3 IL9R ZNF410 MYOT ZNF235 RXFP2 PPP1R12B MEP1A OPRPN PCDHB8 FFAR4 MINDY4B FBN2 WFDC10A CEP41 HOXB4
RIGI PLAAT2 CXCL10 ZNF112 PSMA4 PHF11 OR5D16 MAPKAPK2 HAO1 OR4D1 XK OR5A2 MMP26 ESR2 SYNGAP1 OR6K6 FBXO40 TRIM55 DEFB113 ATG10 NUTM2G SEPSECS MINDY2 RAB27B OR14C36
OR8J1 DPT KCNE2 GPRC5D DTX3L HADHB SCPPPQ1 CAPZA1 WASF2 VPS45 POLG2 LPAR4 RD3L SLC25A36 PSMC6 ABCB7 NEK7 DNAJC15 DUSP19 CREBL2 EIF2D PCBP2 ADD3 OR4A16 CXXC1
OOSP4A EPCIP SUCNR1 SPZ1 SMOX OR2V2 HBS1L ICOS CCDC91 OR5I1 MGA DDX11 TM4SF20 SPATA31G1 RETN OR5J2 R3HDM1 SUPT6H SLC22A15 ZNF280B RAD17 BTNL8 KCNJ8 GJA8 MYL7
CHIC1 CCDC116 SIN3A OR7C2 HSPA4L LYG2 BRD3OS RPL4 DDX27 GHRHR ARID2 DEFB119 ITGAV SLC35C1 GABRG1 ADAD1 KRT23 CASP10 NEBL FUT2 RASSF6 MANBAL RNF20 ADAMTS13 GJE1
MRPL40 MYO16 CRIM1 WDTC1 GOLGA8Q TAFA3 AAR2 CMTR1 CRB1 OR6K3 OR8U3 NKAPL UBA3 TMEM225B DUXB GFM2 NSA2 FAM216A OOSP1 CXCL11 HIVEP3 ATP12A HECTD2 ERCC6L NPIPB11
ZNF117 HLA-DQB2 ZNF107 ERMP1 ERV3-1 VANGL2 CD300E PITX2 DEFB110 CPLX4 DNAJA1 APTX OR10A4 TOR1AIP1 ZMAT4 ACSM4 MSX2 OTOL1 GTPBP1 ACTL7A TMEM126A CLPSL1 GLIS3 OR8A1 CCND1
ABCA8 OR52E5 OR2T6 ACP3 CRTAM EVX1 HSD17B13 TCEANC KRT18 TMEM150B ZKSCAN8 SCN3B DCLRE1B VLDLR MMP27 MOCS2 SEMA6A TMPRSS11E ZNF431 RPS14 CCR6 UBLCP1 OR2L8 PLEK2 OR6C68
GPX3 GCNA CUL9 FAM234B OR2T33 CTAGE15 ACSM1 RNF133 GAPT OR52N4 HSPB8 NXT1 FNTA ZNF300 SORBS3 CTAGE8 CCDC179 LMOD3 PCDHGB5 MRPL47 KCNU1 DSG4 IFT172 PKP2 CELF5
ATP13A5 SERPINA7 TEX50 CCNYL1B NUBP2 OR8S1 GGA1 MORC4 FAM216B TMEM63B H4C7 PDHX PHLPP1 ZNF621 BTN3A3 ACP2 GNG12 IGSF6 DNM3 OR4K5 EVI5 ZFP1 TMEM178A DEFB128 DCD
MPG LDHD RBM27 CEACAM21 NUDCD1 MORF4L2 SGF29 CLCA4 SLC26A3 BCAS2 SORBS2 ITM2B ABCC10 KRTAP6-3 SEMA3E FANCL CAPZA2 WDR41 MAEA AP4M1 HOXC12 MORN5 DPYD CNOT10 HJV
SMU1 FBXO45 ZNF677 A1CF HTR4 GPR15 MAP3K19 SLC25A31 HELT ANKRD1 EQTN ECT2L ZNF770 FRMD4A URB1 DENND1C PCDHGB2 PHC1 HTR2A TRIM49D2 IL5RA CASP8 STK17A PROX1 GET1
ATP11C KRT26 IL18 RPS6KB1 TUBD1 TTLL3 TMEM72 FAM221A FASTKD4 VSTM2A PIK3CG SPINK8 MIPOL1 AFF1 USP50 ISOC1 DERA PRPSAP2 PCNX1 SLC26A2 FAM174B SCGB2A2 GLRX INSL5 OR8B2
CRISPLD1 ATAD1 CARD8 OR51F1 SPX UBE2NL UMPS CAPN11 TLR4 CSAG2 IFNA10 GARS1 SERTM2 MS4A4E TAS2R3 ULK1 NPIPA5 CDH9 FDCSP GALNT18 SOX7 CDK1 POLD2 CTIF CDH26
CFAP300 ATF3 THEM4 CFAP73 ERVV-1 PTH2R CYP2C19 ANKRD49 CEPT1 MRE11 H2BN1 LHX8 HESX1 ELMOD1 OR2AP1 TRAFD1 MAGOHB OSTC STS SERPINB3 SEL1L3 ZNF541 CYP4Z1 RNF125 GLYATL3
BRINP2 FKBP14 RXYLT1 PCGF6 EIF4H SLITRK5 MS4A6E RNASE7 HIVEP2 UBQLNL IPO5 IZUMO3 DENR MARS2 ZNF75A CDK7 SPRY2 AZIN1 RPS26 DEFB107A HLA-E TMEM52B TMEM39B RGPD1 PECAM1
PKP1 NANOS3 AKAP12 CYB5R2 ZNF852 NDUFS1 TELO2 AGL PDCD6IP FMO5 OTOR UGT1A3 CCP110 SKA1 CFDP1 ZYG11A COPS5 PLA1A PHF3 DVL3 DNAJC12 CASP12 EFCAB8 ACADVL STK11IP
ZNF675 ACSM6 AGO3 FZD1 SUN5 KCNJ15 OR56B1 PARP4 OTOGL ADRA1B HSFY1 EIF3I SDSL VIPR2 MMRN1 CD38 CENPI ZNF765 ARSK RTP1 U2SURP OGN XCL2 RNF43 LMO4
EBAG9 TPD52 CEP290 RAB14 OR6C76 INHBE NR1H3 ITK NSF ASIC3 LY6K CLDN10 FDXACB1 NHLH2 DENND2B SKIC3 ZNG1E IL6ST-DT RFTN2 PGC PRXL2A ZNF705A HLA-DMB RNF180 BROX
ODAPH IFNE COL4A2 EEF1AKMT1 ARHGEF26 ARHGAP11B OR52N5 TMEM252 KBTBD2 PKIB OR5H15 CRNN ZNF365 OR2T10 FOXO1 WDR72 ECM2 HAUS6 LRRD1 BHLHE41 MS4A3 KDM2B CAP1 IAH1 ITGAM
PRAMEF26 DLAT PCDHB13 ZNF705B SMIM47 IL17RD KIAA0408 MIX23 AGR2 ZXDB INO80B KRTAP6-2 ZFP69 OR4M1 SEC61A1 DCPS CST7 RBMXL3 QSER1 AGBL3 SPATA6L NAPG LCOR KCNMB3 PCYOX1
TOMM40 REXO5 CD2 AKAP6 RPTN RTCA LRRC3B TXLNB SS18L2 OR6J1 KANSL1 SLCO2B1 SST MS4A2 SCNN1B HSD17B2 CSTF3 VMA21 PFKM TBPL1 KRTAP13-4 SMCO1 ADH5 MOGAT2 CA13
CWC22 PLAC1 PREX2 ARMCX3 IGF2R LRRC28 TTC23 RDM1 MRPL15 ZNF85 GP2 MRPS25 DYTN ARL14EP TMEM156 ZNF391 GALNT3 IDNK ELMOD2 BHMT2 TRDN OR4C15 OR13C5 GIMAP4 FSD2
FOXR2 MBNL2 TRIM68 GPSM2 CLDN17 CLCN5 CFAP126 OR10G4 RASSF7 CD1E LMNTD2 RNLS ARHGEF9 SLC30A6 REG3G NUDT4B SSU72L3 RBM46 KLHL15 SLC22A24 OR5D14 GLRX5 HSD17B12 G6PC2 MPZ
RGPD8 CEP97 RRN3 RAB43 DDX60L GDA MYH10 OR10H2 CLEC12B GIMAP2 PCYT1B PKD2L2 TOGARAM2 CCNG1 SGCG SLC35G1 LUZP2 GC OR2T8 NEURL1B TNFSF18 WDR36 HADH EFCAB3 GK2
SLC35F4 ADAM7 CDKN3 GUCY2D IL22RA2 SSR3 UBXN4 OR1E1 JAK2 COMMD3-BMI1 CUL4A KRTAP22-2 UTS2 A4GNT MEAK7 LIPK MYL2 PDE6H DNASE1L3 RBL1 SALL4 ZBED3 SPATA20 TFG MS4A6A
ST8SIA5 ALPK2 LRCH3 ZNF578 SPATA31D1 ASIC2 SMIM40 ITGA6 CCDC70 SAMD9 CNGB3 P2RY10 PHF8 UTP14C DNAJC18 FUT8 GPRASP1 RBM38 SLC37A3 WNK1 NELL2 NDRG1 SPRR2F OPRM1 TUBGCP5
BMAL1 ARB2A CADPS2 AGXT PPT1 KIAA1958 MRPS18A CNKSR2 EPB41L4A ABCG1 ALPK3 ARMCX1 SLC22A5 PSEN1 NPR2 CBL NEMF DPPA3 OR2J3 HCCS OR10A2 UNC13C MED29 ZNF17 HABP2
LIPM PCDHA8 RPL11 TLR3 GLIPR1L2 PCMTD2 PAF1 NBPF12 IQCF2 RIC1 MACROH2A2 FMC1-LUC7L2 H2AC4 ZC3H11C GGA2 CHMP4B MKRN2OS SPATA18 TRIM4 SLC38A3 DEFA4 HOPX RPS23 SMR3B MFSD11
TAC4 DNAJC13 SCML4 CNTF SCAF11 ARL14 SMNDC1 RABL3 ASAH2 TUBAL3 OR51Q1 SASS6 CD226 EIF2S1 SLC22A9 SCN8A IFNA6 PTCHD4 MRC1 SLC39A13 RBMY1D KYNU ZNF451 NDUFA2 KCNJ6
FREM1 GSTM1 G3BP2 OR2B3 FTO ANKRD29 BTN1A1 OR5B12 MRPL45 POLA1 ECT2 RBM18 STK17B IFNA2 NHP2 ZNF90 OAS1 LRP10 ZSWIM2 CD44 CFC1B GDF10 GLIPR1L1 GTSF1 ADPRH
ITPR1 FGFBP2 ABCB11 TRMT13 PRPF38A SLC2A5 SPRY3 CLDN18 ZAR1 PLPP6 DNAAF4 PYDC5 PALS2 PEDS1 TMEM165 TDRD15 ZNF2 CXCL8 FUNDC2 DEFB106A MYH1 PWWP3B PPP1R21 IL21 LDLRAD2
PCDH12 RASGRP3 THOP1 RAB2B RITA1 NDRG4 TOX4 KRT24 REG1A PFKP SERPINB13 SOWAHA GNG2 FTMT IFT52 OTX2 NDUFB6 NDUFB4 OR5AN1 ZBTB38 SLC3A1 HEXIM1 OR2T27 OR5K4 SRSF8
SWT1 MNAT1 KRTAP6-1 ALKAL1 KRTAP11-1 PACRG PCSK2 LRRC37A3 IFNW1 SLC38A2 KIFC3 ITGB5 OR2F1 DEFB4B PDXDC1 ADAMDEC1 ACSF3 OR3A1 SMYD1 VCAM1 PSMA7 SDHA RPL35A CLNK GPD2
ZC2HC1B FARSB PIKFYVE GAGE12B TGFBR2 PAPPA2 USP25 CCDC117 EIF2B2 OR4F3 FSBP RSPH14 WDPCP CCDC127 THG1L LIN28B ARL8B RAB36 KIR2DL4 BLTP1 POU2AF2 TYW2 ELP4 RARS2 ORC3
HRH2 FSTL5 ADH6 STK16 PLGLB2 GLB1L GZMH SULT1B1 VPS13C ZNF304 TAC1 KRTAP20-4 OR10A3 BCL2L2-PABPN1 CHCHD2 EYS HSPB3 TMPRSS3 OR10H4 CHRNA5 KIF6 GNAO1 STEAP2 OR13D1 DCBLD1
KLHL5 WAC THAP5 PNPLA8 STATH ITPRID1 SLITRK1 ASXL3 ITFG2 RIPPLY2 CASQ1 GSTO2 ASCL3 OR1L3 SLC25A5 GDI2 IGSF5 VWA2 DTWD2 KCTD4 RBP3 OR4D9 PDE6C PPIAP39 ERLN
HIGD2A MGST1 NOP16 IGSF23 PLA2G2E KPNA2 MTERF3 OR51B2 MFSD1 CYP4A22 ANKDD1B CXCL5 MBD3L5 UGT1A5 C1QTNF9 GTF2I PTP4A1 IQCJ-SCHIP1 SLC31A2 PRAMEF12 ZBTB9 SOX4 LY86 ZNF175 TEK
TRIM64 BPIFB3 ZNF92 DEPTOR SLC17A6 ANXA1 KLHL28 SCAPER CCDC175 GDPD4 ANKRD36 KCTD5 CRY2 KRT28 IPCEF1 IL12RB2 NUP205 DRC8 PIN4 TCAF1 SERPINB4 PPP1R3A CCDC22 OR2B6 USH2A
LDHB ARK2C PLAG1 IL12B OR10T2 KRTAP4-3 CA1 FDX1 SP140 TRMT11 ROS1 FSHR PCM1 KIF3A GEMIN8 DEFB105A TRIM43 TNFSF15 PCDHA7 PTPRU KIFAP3 TMEM268 NBPF19 MROH2B MALSU1
TRIM39 TRAK2 HPX AZIN2 ADAM28 FMNL1 PLCL2 UGT2B4 OR10P1 WDR3 DTNA DIMT1 IPO11 TMEM141 CFC1 TAFA2 RMDN2 HOOK3 CCDC7 TRIM58 GPATCH2L LCE2A JAM3 ARL2BP TNMD
ALDH1A1 THEMIS PRPF38B SEPTIN14 PHF24 RNF222 ADIG IQCB1 SERPINB8 CHP2 RPN2 SLC2A2 GUCA1ANB-GUCA1A MED23 ENPP3 SLC20A1 DEFB131A TSPAN33 DCT BFAR PARN CHAF1A MCU CD276 TMUB2
DPH5 PNLIP PROK1 MRPS10 RB1 GRIA3 ABCA12 ETS1 KCNJ13 MPP7 ISY1-RAB43 TMEM74 GFRA2 DNAJC5 ORC5 ST3GAL5 GLYATL1B OR8B12 TESPA1 YTHDF2 MPZL1 RORA TMEM8B OR51A4 PRAMEF8
RPTOR MOCS1 TERF2IP PMPCB ZSWIM5 CUL1 TVP23B PRKCB IWS1 OR5M1 OR4A5 ZNF606-AS1 SPATA31H1 ETV3L GPC6 AOAH OSTM1 CTSG TCTA VPS53 DDHD2 ANKRD66 RAD51B RABGAP1 SPAG11A
NR2E1 FAM227B KCNK10 RIOK3 GPR171 PPIP5K2 ST8SIA1 TIMMDC1 FERMT1 SLC2A11 ROBO2 CCL5 OR5K3 SLC35G2 AP4S1 ZACN MIER3 TMPRSS11B ZNF99 GIN1 FASLG CNTN5 METAP2 REP15 IQCF5
CYP2C9 NOC3L OR6N1 MIDEAS SELENOP G6PC1 RTL9 OR10G8 MMP25 SEC24C REPIN1 TNKS NPIPB6 DRC1 RIN2 TOPORS PSMA6 IL2 ASXL1 EFCAB10 PLET1 TCTN2 UTP3 OR51F2 FGF13
KCNJ16 PMS2 ZSCAN23 ARHGEF7 DNAI2 MRPL1 RNF212B SYVN1 TTR EDRF1 GBP4 AGAP4 NEIL1 HLA-DOA WFDC8 GFI1B LYSMD3 KCNH5 ADGRV1 VASH2 ZNF268 SP5 AGFG2 KHDRBS2 TBC1D22A
MYOM1 VTA1 FLG PTPRC DGUOK FMR1NB DDX18 TAFA4 ZSCAN5C HLA-DQA1 OR2M4 SMAD5 MBOAT1 CPO WDR26 RANBP17 TET2 ZNF614 TCHHL1 MBD3L2 OR5K1 SYCP2L TARP RBBP9 SNCA
SASH1 KDM4C PAPOLB LELP1 STX12 GPR33 NSD2 OR2T35 TEAD1 PYROXD1 YARS2 MUC13 STMND1 RUBCNL CSRNP3 DAZAP1 CHIA NTNG2 ANKRD12 CD46 KLHDC10 MSANTD3-TMEFF1 TMEM128 OR12D3 AFM
GRHL3 THUMPD2 CABS1 MSGN1 YPEL2 ERMN CACNA1D IL33 OR4E1 RCBTB2 AGPAT4 ZNF583 CNOT2 KRTAP4-8 KRTAP4-11 EIF4G1 DMXL1 TAF1D MED17 OR52B6 ADGB DPPA4 SMPDL3B NEURL3 VPS26A
LMO3 SULT1C4 PI16 PLAAT1 TEKT3 CTNNBL1 NAXE IHO1 ATXN3L OR51G2 RADX NAGLU DTX4 GINS2 SH2D3C KCNK18 CDH11 KIF5C NCR1 GDAP1 DHRS11 SPPL2B LSM7 STK24 EPB41L5
HPGDS ISCU SENP6 FBXO9 TM4SF5 SLCO1B3-SLCO1B7 CATSPERE CHST4 SPATA45 CLIC5 PRSS58 IL23R PLK4 GRHL2 CSRP1 ZRANB3 BCL11B OPN1MW3 RALYL FAR2 SUMF2 ZNF177 ANGPTL5 SCTR TINAGL1
FBF1 ABCB4 TCP11X2 ABCG8 BANF2 AP3S2 ABCC1 STEAP4 RNF138 UGT2B28 RGS22 ZMYM4 CAVIN4 CTSC DYNAP QTRT1

Gene list: LMX1B
LIM homeobox transcription factor 1, beta. This gene encodes a member of LIM-homeodomain family of proteins containing two N-terminal zinc-binding LIM domains, 1 homeodomain, and a C-terminal glutamine-rich domain. It functions as a transcription factor, and is essential for the normal development of dorsal limb structures, the glomerular basement membrane, the anterior segment of the eye, and dopaminergic and serotonergic neurons. Mutations in this gene are associated with nail-patella syndrome. Alternatively spliced transcript variants encoding different isoforms have been found for this gene. [provided by RefSeq, Mar 2010] (NCBI Entrez Gene Database, 4010)
Link: https://ncbi.nlm.nih.gov/gene/4010
